Gene list: PMC8379183-41467 2021 25326 MOESM11 ESM.xlsx-ChIP Seq Lost RNA Seq DOWN-Overlay Of Lost -15 10 Kb H3K27ac Peaks And Downregulated In RNA Seq In siSALL4
Species: Homo sapiens
Database: Enrichr library Rummagene signatures
Study: PMC8379183
Set type: gene sets mined from supplementary tables of open-access papers
Resource: https://rummagene.com/

Labelled down (131):
SFRP1 PLA2G6 FAM162A WFS1 GCNT2 NDE1 ORAI2 MED9 MITF BACE2 STRIP2 FYB1 SERPINA3 STAT5B EFNA1 FRMD3 SLC24A5 RHOV WIPF1 GDPD5 IL16 CD96 TKTL1 RAB28 LAMA1
CTSL ASB11 LGI3 PHF19 CHKA SHMT1 DNAH9 ARNT2 HSD17B14 GLI2 ACSL1 BRCA1 GRAP2 INTS4 RNFT2 LBR THEMIS2 CAMK2A FADS2 WDR45B RGS16 PLSCR1 MMP2 E2F2 AP1S2
HSDL2 LIMK2 CARD14 ASB4 CD200 SLC19A2 SNCA RAB38 TTC39A APBB1 MTUS1 WHRN NIPAL4 HDLBP ABCB6 LCP2 TRIM62 CTSV PLEKHH1 SLC7A8 TMEM60 GUCY1A2 ANXA7 PRTG GADL1
NHSL1 SH3BP5 AKAP12 TMEM268 KAZALD1 DSCC1 ABCB8 UBAP1L SLC25A44 TCF12 PCYT1B ACOT7 SELENON CRISPLD1 KIF21B STAT2 ARSI TRIM2 PLCD4 CAPN3 LRRN4CL PLA2G4A BCAS3 TTYH2 LDLRAD4
SLC6A17 RGS1 WDR17 HOXC5 SERPINE2 NCALD STXBP1 UBE2L6 PPP3CB ABR MMACHC PIGM VAV3 MOCOS ARHGEF3 PEX11B HCN1 SCCPDH ID3 PTPRU BCL2A1 CLPB PPARGC1A PANK1 P2RY6
DYNLT1 AHCYL1 UBR3 C1QTNF1 TRAPPC9 LRRC39
